GO term: granuloma formation
Species: Homo sapiens
Database: Gene Ontology annotations
Description: The formation of nodular inflammatory lesions, usually small or granular, firm, persistent, well-structured, and containing compactly grouped T lymphocytes and modified phagocytes such as epithelioid cells, giant cells, and other macrophages. Granuloma formation represents a chronic inflammatory response initiated by various infectious and noninfectious agents. The center of a granuloma consists of fused macrophages, which can become necrotic.
Identifier: GO:0002432
Parent terms: is a immune effector process; part of chronic inflammatory response
Aspect: biological process
Evidence codes: ISS sequence or structural similarity

Genes annotated directly (1):
- CEBPB (CCAAT enhancer binding protein beta): involved in, ISS
